Disease: lactic acidosis
Species: Caenorhabditis elegans
Database: Alliance of Genome Resources disease annotations
Description: A metabolic acidosis characterized by buildup of lactate.
Identifier: DOID:3650
Parent terms: is a metabolic acidosis
Child terms with annotated genes: mitochondrial DNA depletion syndrome 9 (2); mitochondrial pyruvate carrier deficiency (1); GRACILE syndrome (1); combined oxidative phosphorylation deficiency 2 (1); combined oxidative phosphorylation deficiency 3 (1); Congenital Infantile Lactic Acidosis (1)
Evidence codes: IEA electronic annotation

Associated genes (11):
- ant-1.1 (ADP/ATP translocase): implicated via orthology, IEA based on PET9 (Sce)
- ant-1.2 (ADP/ATP translocase): implicated via orthology, IEA based on PET9 (Sce)
- ant-1.3 (ADP/ATP translocase): implicated via orthology, IEA based on PET9 (Sce)
- ant-1.4 (ADP/ATP translocase): implicated via orthology, IEA based on PET9 (Sce)
- C47E12.2 (ADP/ATP translocase): implicated via orthology, IEA based on PET9 (Sce)
- C53A5.17 (tRNA (guanine(37)-N(1))-methyltransferase): implicated via orthology, IEA based on TRM5 (Sce)
- dlat-1 (Dihydrolipoyllysine-residue acetyltransferase component of pyruvate dehydrogenase complex, mitochondrial): implicated via orthology, IEA based on dlat (Dre)
- F25B4.7 (ADP/ATP translocase): implicated via orthology, IEA based on PET9 (Sce)
- ipla-6 (PNPLA domain-containing protein): implicated via orthology, IEA based on PNPLA8 (Hsa)
- iscu-1 (NIF system FeS cluster assembly NifU N-terminal domain-containing protein): implicated via orthology, IEA based on ISCU (Hsa)
- pygl-1 (Alpha-1,4 glucan phosphorylase): implicated via orthology, IEA based on PYGL (Hsa), Pygl (Rno)

Further genes annotated to more specific terms (7):
bcs-1 dld-1 mpc-1 mrps-16 sucl-1 sucl-2 tsfm-1
